NCI-H1693
Homo sapiens, Harmonizome dataset COSMIC Cell Line Gene CNV Profiles

disease: adenocarcinoma; non-small cell lung cancer (lung primary) (Cell Line Ontology, CLO_0008012)

Set type: cell line
Association: gene-cell line associations by copy number variation of gene across cell lines
Measurement: copy number variation by microarray

High copy number (84):
- FMNL1 (formin like 1)
- MAP3K14 (mitogen-activated protein kinase kinase kinase 14)
- MAP3K14-AS1 (MAP3K14 antisense RNA 1)
- SPATA32 (spermatogenesis associated 32)
- KIF2B (kinesin family member 2B)
- LINC02089 (long independently transcribed non-coding RNA 2089)
- LINC00895 (long independently transcribed non-coding RNA 895)
- GNB1L (G protein subunit beta 1 like)
- SEPT5-GP1BB (SEPT5-GP1BB readthrough)
- TBX1 (T-box transcription factor 1)
- RTL10 (retrotransposon Gag like 10)
- MIR4761 (microRNA 4761)
- TANGO2 (transport and golgi organization 2 homolog)
- LOC388849
- LINC00896 (long independently transcribed non-coding RNA 896)
- MIR1286 (microRNA 1286)
- LOC284865
- COMT (catechol-O-methyltransferase)
- ARVCF (ARVCF delta catenin family member)
- RTN4R (reticulon 4 receptor)
- TXNRD2 (thioredoxin reductase 2)
- MIR185 (microRNA 185)
- RAPGEFL1 (Rap guanine nucleotide exchange factor like 1)
- MIR3618 (microRNA 3618)
- ZDHHC8 (zDHHC palmitoyltransferase 8)
- TMEM191C (transmembrane protein 191C)
- MSL1 (MSL complex subunit 1)
- RIMBP3 (RIMS binding protein 3)
- PI4KAP2 (phosphatidylinositol 4-kinase alpha pseudogene 2)
- USP41P (ubiquitin specific peptidase 41, pseudogene)
- MIR1306 (microRNA 1306)
- TMEM191B (transmembrane protein 191B)
- WIPF2 (WAS/WASL interacting protein family member 2)
- PI4KAP1 (phosphatidylinositol 4-kinase alpha pseudogene 1)
- RANBP1 (RAN binding protein 1)
- DGCR8 (DGCR8 microprocessor complex subunit)
- DGCR6L (DiGeorge syndrome critical region gene 6 like)
- TRMT2A (tRNA methyltransferase 2A)
- RIMBP3C (RIMS binding protein 3C)
- CASC3 (CASC3 exon junction complex subunit)
- POM121L8P (POM121 transmembrane nucleoporin like 8, pseudogene)
- HIC2 (HIC ZBTB transcriptional repressor 2)
- GGT2P (gamma-glutamyltransferase 2, pseudogene)
- POM121L7P (POM121 transmembrane nucleoporin like 7 pseudogene)
- ZNF74 (zinc finger protein 74)
- NR1D1 (nuclear receptor subfamily 1 group D member 1)
- SCARF2 (scavenger receptor class F member 2)
- BCRP2 (BCR pseudogene 2)
- KLHL22 (kelch like family member 22)
- MED15 (mediator complex subunit 15)
- SERPIND1 (serpin family D member 1)
- SLC7A4 (solute carrier family 7 member 4)
- P2RX6P (purinergic receptor P2X 6 pseudogene)
- POM121L4P (POM121 transmembrane nucleoporin like 4, pseudogene)
- SNAP29 (synaptosome associated protein 29)
- TMEM191A (transmembrane protein 191A (pseudogene))
- PI4KA (phosphatidylinositol 4-kinase alpha)
- P2RX6 (purinergic receptor P2X 6)
- THRA (thyroid hormone receptor alpha)
- CRKL (CRK like proto-oncogene, adaptor protein)
- LZTR1 (leucine zipper like post translational regulator 1)
- THAP7-AS1 (THAP7 antisense RNA 1)
- AIFM3 (AIF family member 3)
- THAP7 (THAP domain containing 7)
- LRRC74BNL (LRRC74B N-terminal like)
- MED24 (mediator complex subunit 24)
- CSF3 (colony stimulating factor 3)
- PSMD3 (proteasome 26S subunit, non-ATPase 3)
- SNORD124 (small nucleolar RNA, C/D box 124)
- LRRC3C (leucine rich repeat containing 3C)
- GSDMA (gasdermin A)
- ORMDL3 (ORMDL sphingolipid biosynthesis regulator 3)
- GSDMB (gasdermin B)
- ZPBP2 (zona pellucida binding protein 2)
- IKZF3 (IKAROS family zinc finger 3)
- ADGRL3 (adhesion G protein-coupled receptor L3)
- REDIC1 (regulator of DNA class I crossover intermediates 1)
- ABCD2 (ATP binding cassette subfamily D member 2)
- SLC2A13 (solute carrier family 2 member 13)
- PDZRN4 (PDZ domain containing ring finger 4)
- LRRK2 (leucine rich repeat kinase 2)
- CNTN1 (contactin 1)
- MUC19 (mucin 19, oligomeric (gene/pseudogene))
- BCR (BCR activator of RhoGEF and GTPase)

Low copy number (1):
- FFAR3 (free fatty acid receptor 3)
